# mantle zone of TTe

Organism: Mus musculus
Source: Enrichr library Allen Brain Atlas
Set type: genes expressed above or below the brain average in a brain structure
Resource: http://www.brain-map.org/

Up-regulated or higher (301):
Tpo, Ephx2, Mctp1, Rwdd2a, Grip1, Ppfibp1, Igsf21, Gtf2h3, Dcstamp, Ripor3, Baiap2l2, Gtpbp4, Glra2, Aldh1b1, Mtx2, Arid5a, Six5, Dedd, Ptx4, Phf13, Neurog2, Prg3, Slc22a2, Slc38a5, Bcorl1,
Tfap2e, Ocel1, Cst6, Cox15, Ets2, Nr0b2, Csn3, Txndc17, Aldh3a1, A3galt2, Ppara, Tafa2, Kcng2, Ptprh, Dcx, Vgll1, Sgo2a, Tex22, Ltbp1, Wnt3, Wdr25, C18ORF21, Slc26a3, Cd19, Gpbp1l1,
Isg20l2, Ncapg2, Mcm6, Pcsk5, Mamstr, Slc15a4, Acvr1c, Bet1, Rims4, Or52b2, Wnt5b, Tatdn3, Nsun3, Vac14, Tbx2, Astl, Vsig2, Guf1, Fut7, Sdk2, Mmp21, Abcc6, Mdc1, STRA13, Chmp6,
Arx, Tafa4, R3hdml, Ppp6c, Wnt16, Adgrf1, Krt17, Lgals12, Armc8, Mas1, Ap1m2, Sla, Serpina12, Metap1, Sh3tc2, Il4i1, C2ORF44, Hoxd13, Ipo5, Nab1, Pold1, Prkcd, Cdh16, Gadd45g, Cdc25c,
Tff3, Ifit1, Zfr, Matcap1, Or4k1, Lipt1, Clhc1, Med11, Gkn1, Heatr1, Ankrd17, Rnf183, Slc39a2, Slc13a1, Top2a, Dut, Ston1, Ntaq1, Dydc2, Lyzl1, Kank1, Gjb4, Slc25a29, Sox17, Crip1,
Arrdc5, Flna, Oc90, Calr3, SLCO1A2, Fam180a, Bank1, Ifngr2, Dnajc19, Nudt16, Bbs1, Trp53, Pgap1, Sox5, Ostn, Chst7, Nipal3, Ftmt, Dennd1a, Pcdha12, Kpna7, Sox4, Cdh13, Endog, Ccnd2,
Grem2, Slc24a4, Clec4a2, Rab39b, Wif1, Ypel1, Arhgap25, Inhbc, Bmp3, Nhp2, Cxcl12, Pik3c2a, Entpd8, Hspa1l, Bub1b, Hoxb4, C8ORF58, Angptl4, Il36a, Trim40, Tcf3, Asb15, Psma8, Lrrc15, Rnasel,
Grk5, Aqp8, Chrna2, Lrch4, Dlx2, Or1q1, Cox19, Thbs4, Morn4, C12ORF60, Surf4, Pm20d2, Lrrc25, Plch1, C11ORF91, Hes1, Styxl2, Igf1, Slc35f1, Gnpda2, Zbtb33, Kpna2, Gdf15, Thra, Cpsf1,
Ccnyl1, S1pr1, Ambp, C1qtnf3, Abcb10, Dek, Fgfbp1, Cd274, Rai14, Stx7, Pik3ip1, Sec61g, Zfp518a, C9ORF43, Hat1, Rdh12, Prf1, Slc12a1, C20ORF194, Slc45a2, Osbpl11, Usp42, Igsf1, St6gal2, Pnpla5,
Cpsf4l, Adck5, Ankrd45, Anks3, Kcnj6, Fbxo48, Acbd4, Fcer1g, Gpr65, Tgds, Ppp1r35, Rab26, Tmem245, Ezh2, Rack1, Tmem131l, Serpinb13, Lilrb4a, Ppid, Gal3st2, Unc45b, C9ORF116, Pcna, Ccn2, Mrgprd,
Krt15, Figla, ZNF839, Tfpi2, Col6a1, Prr15l, Hephl1, Eri1, Plb1, Tm4sf20, Emp1, Stard5, Gng12, Tceanc, Cysltr2, Ccl5, Pfdn4, Sh2d6, Tdrd6, Sp8, Tmem69, Cd180, Dusp2, Plekha2, C14ORF80,
Tox, Prc1, Ivns1abp, Map2k2, Tarbp2, Ccar1, Taar6, Ccn3, Ptpn1, Nasp, Nup210l, CHST6, Pkp4, Ddr2, Lman1l, Cemip2, Slc49a4, Ptger3, Arpc1a, Gprc5a, Aspm, Dntt, Usp37, Gpr3, Pus3,
Tbc1d14

Down-regulated or lower (300):
Acap1, Acer2, Acss3, Actl9, Adamts14, Adcyap1, Adgrg3, Adipor2, Afp, Agmat, Aifm1, Ampd2, Angpt2, Ankrd33, Antxr1, Arhgap24, Arrdc1, Arrdc2, Artn, Tat, Atg2a, Atp13a4, Birc7, Bphl, C12ORF66,
C1ORF194, C1ORF233, C3ORF20, C4ORF19, C6ORF165, C6ORF211, C7ORF49, C9ORF156, Ccdc127, Ccdc137, Ccdc22, Ccdc54, Ccdc63, Cd40, Cdh20, Cdh22, Cdkn2d, Cdyl, Cep350, Cfap52, Cfap57, Cited1, Cldnd2, Clec4n, Cntln,
Commd5, Creb3l3, Crot, Crybb1, Csad, Csrp3, Ctsw, Cyp26b1, Cyp39a1, CYP4F2, Cytl1, Dach1, DAZ2, Dcun1d1, Ddx60, Dgcr2, Dlx5, Dmc1, Dok7, Dpy19l2, E2f2, Eci1, Eda2r, Edn3, Efcab9,
Efemp1, Emb, Erbb2, Etfa, Exosc4, Fam76b, Fam89b, Fat1, Fbxo30, Fbxo40, Fhdc1, Foxr2, Frrs1, Fzd9, G6pc2, Gas2, Gcgr, Gjb6, Gjd2, Gnat3, Golt1a, Gpatch2, Gpld1, Gpr151, Gpr87,
Greb1, Grhpr, Gtf2a1l, Has3, Hcn2, Hgsnat, Hipk4, Hlcs, Hmg20b, Hoxd3, Hps6, Hsd11b2, Hspb6, Htra2, Idi1, Ifng, Igfals, Ikzf2, Il13, Il1r1, Il33, Il6st, Impg1, Ints9, Irx1,
Itpkb, Izumo3, Kank2, Rbp2, Kif26b, Klhl1, Krt34, Lamtor2, Lax1, Lcat, Lepr, Lipi, Lrp10, Lrrc8b, Lrrcc1, Ltb4r1, Ltbp3, Lyrm1, M6pr, Mab21l1, Map3k15, Gck, Map7d3, Mid1ip1, Mlxipl,
Mme, Mob2, Mpl, Mrgprf, Mrgprx2, Mtbp, Myl2, Myorg, Nagpa, Nfkbib, Nfkbie, Nkapl, Nox3, Nr1i3, Nrg3, Nudt12, Nudt5, Nup42, Opa3, Optn, Or52j3, Orc3, Otud7b, Ovch2, P2ry1,
Paqr7, Parp16, Pars2, Pctp, Pfdn2, Pgap6, Pigt, Pigz, Pklr, Plcd1, Plekha4, Plscr3, Pnpla3, Pnpla7, Poglut1, Pole3, Poll, Popdc2, Pou2af1, Pparg, Ppp1r14d, Prkd1, Prmt7, Prodh2, Pskh1,
Psmb3, Ptafr, Ptgis, Ptprcap, Rab4b, Rab9b, Rabl2, Rbm11, Reep4, Rfesd, Rhbdf2, Rmi1, Rnase6, Rnf170, Rpp14, Rps6ka6, Sack1h, Samd15, Samm50, Cd36, Scel, Scx, Sdsl, Septin6, SERHL2,
Sftpd, Sgo1, Sgpp2, Sh2b2, Sigmar1, Slc16a6, Slc22a5, Slc27a2, Slc29a4, Slc34a2, Slc39a14, Slc3a1, Slc4a2, Slc52a2, Slc6a9, Slc7a10, Slc9d1, Slco4a1, Slco5a1, Smc1b, Sntn, Snx9, Soat2, Sox21, Spef2,
Spg7, Sstr3, Stard10, Stard9, Sytl1, Tcerg1, Tcf23, Tgif1, Timm17b, Timm8a1, Tmem145, Tmem14c, Tmem154, Tmem160, Tmem208, Tmigd1, Tmprss4, Tmt1b, TPD52L3, Tram1l1, Trappc3, Trim28, Tsen2, Tsga10ip, Ttc24,
Ttc33, Ttc34, Ttll7, Txndc8, Ubac1, Ube2f, Ube2q2, Ube2r2, Ubqlnl, Ubxn8, Vamp1, Vars2, Vps18, Xk, Yars1, Yipf6, Zcwpw2, Zdhhc12, Zdhhc20, Zfhx4, Zfp512, Zfp609, ZNF175, ZNF566, Znhit6
